Bromodomain-containing protein 1 (BRD1)
Therapeutic Target Database, literature-reported target

Gene: BRD1
Synonyms: Bromodomain and PHD finger-containing protein 2; BRPF2; BRL; BR140-like protein
Class: Bromodomain
Function: Component of the MOZ/MORF complex which has a histone H3 acetyltransferase activity.

Drugs by highest clinical status
Investigative: OF-1 (inhibitor); NI-57 (inhibitor)
